# decreased level of lipid metabolism gene mRNA during vegetative growth

Organism: Schizosaccharomyces pombe
Source: PomBase single-locus phenotype annotations

A cell phenotype observed in the vegetative growth phase of the life cycle in which the amount of one or more lipid metabolism RNAs measured in a cell is lower than normal (i.e. lower than observed in wild-type cells). Lipid metabolism RNAs are transcribed from genes whose products are involved in any lipid metabolic process.

Genes whose perturbation gives this phenotype (2):
- mga2 (IPT/TIG ankyrin repeat-containing transcription regulator): mga2-deltaPPPY (partial_amino_acid_deletion, Not assayed or wild type, quantitative PCR) PMID:42562571; mga2delta (deletion, transcript expression level) PMID:38780300; mga2delta (deletion, quantitative PCR) PMID:42562571; 1 more
- cbf11 (DNA-binding transcription factor, CBF1/Su(H)/LAG-1 family Cbf11): cbf11(DBM) (amino_acid_mutation, Not assayed or wild type, transcript expression level) PMID:38780300; cbf11(DBM) (amino_acid_mutation, Not assayed or wild type, transcript expression level) PMID:38482739; cbf11delta (deletion, transcript expression level) PMID:38780300; 3 more

Further genes annotated to more specific terms (2):
- scp1 (Sre1 cleavage-activating protein Scap Scp1)
- sre1 (transcription factor Sre1)

Identifier: FYPO:0004880
Synonyms: decreased level of lipid metabolism gene RNA during vegetative growth; decreased level of lipid metabolism gene transcripts during vegetative growth; reduced level of lipid metabolism gene mRNA during vegetative growth
Parent terms: is a decreased RNA level during vegetative growth
Child terms with annotated genes: decreased level of lipid metabolism gene mRNA during cellular response to hypoxia (3)
